PMC3564263-msb201265-s9.xls-Down-regulated-4933426M11RIK
Homo sapiens, Enrichr library Rummagene signatures

Study: PMC3564263
Set type: gene sets mined from supplementary tables of open-access papers
Resource: https://rummagene.com/

Labelled down (80):
- ANAPC10 (anaphase promoting complex subunit 10)
- AQP3 (aquaporin 3 (Gill blood group))
- BANF1 (barrier to autointegration nuclear assembly factor 1)
- BARD1 (BRCA1 associated RING domain 1)
- BRWD1 (bromodomain and WD repeat domain containing 1)
- CDK12 (cyclin dependent kinase 12)
- CDX2 (caudal type homeobox 2)
- CERS6 (ceramide synthase 6)
- CLCN6 (Cl-/H+ antiporter 6)
- CLDN4 (claudin 4)
- CNOT2 (CCR4-NOT transcription complex subunit 2)
- CSDE1 (cold shock domain containing E1)
- CSNK1E (casein kinase 1 epsilon)
- DDX49 (DEAD-box helicase 49)
- DPM1 (dolichyl-phosphate mannosyltransferase subunit 1, catalytic)
- DUSP12 (dual specificity phosphatase 12)
- DUSP6 (dual specificity phosphatase 6)
- EIF4B (eukaryotic translation initiation factor 4B)
- EIF4E2 (eukaryotic translation initiation factor 4E family member 2)
- ENPP3 (ectonucleotide pyrophosphatase/phosphodiesterase 3)
- FBXO15 (F-box protein 15)
- FGFR2 (fibroblast growth factor receptor 2)
- FOXRED2 (FAD dependent oxidoreductase domain containing 2)
- GJA1 (gap junction protein alpha 1)
- GK5 (glycerol kinase 5)
- H1-2 (H1.2 linker histone, cluster member)
- IGF2BP1 (insulin like growth factor 2 mRNA binding protein 1)
- IL17RD (interleukin 17 receptor D)
- IQGAP1 (IQ motif containing GTPase activating protein 1)
- IQGAP3 (IQ motif containing GTPase activating protein 3)
- JARID2 (jumonji and AT-rich interaction domain containing 2)
- KLF2 (KLF transcription factor 2)
- KPNB1 (karyopherin subunit beta 1)
- LATS2 (large tumor suppressor kinase 2)
- LRPAP1 (LDL receptor related protein associated protein 1)
- MAGI1 (membrane associated guanylate kinase, WW and PDZ domain containing 1)
- MTF2 (metal response element binding transcription factor 2)
- MTSS1 (MTSS I-BAR domain containing 1)
- NCOA3 (nuclear receptor coactivator 3)
- NEDD4L (NEDD4 like E3 ubiquitin protein ligase)
- NUFIP2 (nuclear FMR1 interacting protein 2)
- PARD3 (par-3 family cell polarity regulator)
- PIM1 (Pim-1 proto-oncogene, serine/threonine kinase)
- PKNOX1 (PBX/knotted 1 homeobox 1)
- PLEKHG2 (pleckstrin homology and RhoGEF domain containing G2)
- POU5F1 (POU class 5 homeobox 1)
- POU5F1B (POU class 5 homeobox 1B)
- PTDSS2 (phosphatidylserine synthase 2)
- RARG (retinoic acid receptor gamma)
- RBM14 (RNA binding motif protein 14)
- RBM14-RBM4 (RBM14-RBM4 readthrough)
- RTEL1 (regulator of telomere elongation helicase 1)
- SATB1 (SATB homeobox 1)
- SEMA4B (semaphorin 4B)
- SEPTIN8 (septin 8)
- SET (SET nuclear proto-oncogene)
- SETSIP (SET like protein)
- SLC12A2 (solute carrier family 12 member 2)
- SMARCD1 (SWI/SNF related BAF chromatin remodeling complex subunit D1)
- SNURF (SNRPN upstream open reading frame)
- SPRED1 (sprouty related EVH1 domain containing 1)
- SS18 (SS18 subunit of BAF chromatin remodeling complex)
- STAG1 (STAG1 cohesin complex component)
- TBC1D9 (TBC1 domain family member 9)
- TBX3 (T-box transcription factor 3)
- TCF3 (transcription factor 3)
- TEX264 (testis expressed 264, ER-phagy receptor)
- THEM4 (thioesterase superfamily member 4)
- THRA (thyroid hormone receptor alpha)
- TLE4 (TLE family member 4, transcriptional corepressor)
- TMEM39A (transmembrane protein 39A)
- TP53 (tumor protein p53)
- TPTEP2-CSNK1E (TPTEP2-CSNK1E readthrough)
- TRIM8 (tripartite motif containing 8)
- TTC14 (tetratricopeptide repeat domain 14)
- UBE2H (ubiquitin conjugating enzyme E2 H)
- USP48 (ubiquitin specific peptidase 48)
- VDAC1 (voltage dependent anion channel 1)
- ZBTB40 (zinc finger and BTB domain containing 40)
- ZMIZ1 (zinc finger MIZ-type containing 1)
